Gene set: MP_ABNORMAL_BRAIN_PHYSIOLOGY
Species: Mus musculus
Database: MSigDB 2026.2.Mm, Mammalian Phenotype Ontology
Description: any functional anomaly of the brain, one of the two components of the central nervous system and the center of thought and emotion; controls coordination, bodily activities and the interpretation of information from the senses (sight, hearing, smell, etc.)
Exact source: MP:0014812

Members (243):
Insyn1, Arglu1, Faim2, Mecp2, Ndrg4, Ptgdr, Adcy8, Hprt1, Tgfb1, Mafb, C3, Mad2l2, Pole4, 1600014C10Rik, Kptn, Dapk1, Ebi3, Gnas, Alk, Cd38, Serac1, Stip1, Psap, Slc25a12, Htt,
Rabep2, Ifit1, Katnb1, Ctsd, Bcas1, Pld1, Slc7a10, Wdr62, F2rl1, Btbd9, Gpx1, Fshr, Nox4, Hspa1b, Nos1, Or10p1, Avp, Arid1b, Hltf, Nfe2l2, Gpr88, Cep63, Egr1, Flvcr2, Snta1,
Dcaf11, Fbxl3, Esm1, Pask, Cd4, Olfm1, Jam3, Pou1f1, Homer1, Atp1a2, Adora2a, Lig4, Hspa12a, Kcnk2, Rbfox3, Fbln1, Nlgn2, Arhgef9, Ptger2, Ttll7, Mkln1, Panx2, Fas, Il18, Wdr11,
Gpd1, Ten1, Slc8a3, Ncald, Notch3, Prokr2, Gfm1, Fasl, Pde10a, Slc18a2, Gabbr2, Kcnk5, Atp7a, Atp1a3, Hapln2, Lancl1, Htra2, Malat1, Slc9a5, Fam76b, Cnr1, Ankfy1, Prf1, Cfh, Homer2,
Vac14, Ilvbl, Grin2b, Tmbim6, Itprip, Ung, Mfsd2a, Kmo, Cd28, Abhd16a, Il6, Dsel, Cd1d1, Atox1, Nrp2, Grn, Lpin1, Nbeal2, Pspn, Chd7, Hexb, Il10, Slc6a7, Apold1, Plat,
C1qtnf9, F11, Adgrl1, F12, Serpinf2, Folh1, Gsx1, Gnptab, Oxct1, Stx1a, Mmp9, Gsn, Ppt1, Hoxa1, Ercc6l, Ppif, Otp, Cav1, Bcl10, Nr4a2, Mmp2, Magoh, Ucp2, Cd40lg, Cpeb2,
Itgam, Thoc2, Camk2a, Akt1s1, Megf10, Cst3, Xpo4, Plp2, Dnm1l, Tlr2, Fam171a2, Stim2, Enoph1, Pla2g4a, Aqp4, Adprs, Mgat5b, Ip6k3, Galt, Ebf2, Pyy, Cd40, Apoe, Adar, Cdkn1c,
Pfdn5, Slc6a9, Mrpl3, Gpx3, Syn2, Plppr4, Hgsnat, Mir326, Cacna2d3, Nos2, Cacna1b, Dhcr7, Pnkp, Unc13d, Tafa2, Neil3, Pisd, Icmt, Magel2, Slc2a1, Cacna1a, Entpd1, Bdnf, Vwf, Tpi1,
Uqcrc1, Ptgs2, Lgals3, Otc, Trem2, Filip1, Hmx3, Kdm6b, Thop1, C9orf72, Cd47, Herpud1, Cpe, Ccs, Galc, Slc33a1, Naxd, Mapk8ip1, Fxn, Polg, Gpr61, Gch1, Ranbp2, Hyou1, Mavs,
Acbd5, Nrxn1, Pacc1, Pitpna, Luzp1, Plppr5, Cx3cl1, Htr1a, Hsph1, Cntf, Fgf21, Tlr4, Cx3cr1, Cln3, Parl, Lepr, Apod, Mir501
